microRNA set: CGCCCUU
Species: Sus scrofa
Database: miEAA, miRBase Seed family mature

microRNAs (1):
ssc-miR-1249
